Disease: Bagassosis
Species: Homo sapiens
Database: DisGeNET, all sources
UMLS: C0004681
Class: Disease or Syndrome

Score 0.3 or more (14):
ACAN, ATR, CA1, CA3, IL4, MDM4, OVGP1, PTPRZ1, H3-4, IL27RA, CDH23, TMPRSS3, HS3ST6, TICAM1
